Gene set: Hippocampal mossy fiber
Species: Homo sapiens
Database: Enrichr library Jensen COMPARTMENTS
Set type: proteins located in a subcellular compartment
Resource: http://compartments.jensenlab.org/

Genes (51):
BACE1, SLC1A3, EIF4G2, PSENEN, GRIK3, GRIK2, DLG4, NCK2, GRIK1, GRM7, UNC13A, RPH3A, KCNA1, SLC30A3, GRM5, ANKS1B, MAPRE3, ANXA7, CLCN3, LARGE-AS1, UNC13B, VTI1B, SP8, VAPA, RAB3A,
EFNB3, DOCK1, PICK1, NEUROD2, SLC32A1, BSN, GRIA2, SERPINB3, RIMS1, GRIK5, SYN3, VAMP7, RAP2B, SLC17A7, KCNA4, TRIM33, KARS1, SERPINB4, XK, NSG1, SV2A, PDYN, KCNAB1, ITPR1, PI4K2A,
POLE
